Organism: Homo sapiens
Source: miEAA, GO Annotations indirect mature

microRNAs (5):
hsa-miR-16-5p, hsa-miR-423-3p, hsa-miR-744-5p, hsa-let-7c-5p, hsa-miR-93-5p

microRNA set: bis(5'-nucleosyl)-tetraphosphatase (asymmetrical) activity (GO:0004081)
